microRNA set: GO0008509 anion transmembrane transporter activity
Species: Mus musculus
Database: miEAA, miRWalk GO mature

microRNAs (18):
- mmu-let-7b-5p
- mmu-miR-15a-5p
- mmu-miR-17-5p
- mmu-miR-181a-5p
- mmu-miR-190a-5p
- mmu-miR-223-3p
- mmu-miR-24-3p
- mmu-miR-26a-5p
- mmu-miR-297a-5p
- mmu-miR-301b-3p
- mmu-miR-324-3p
- mmu-miR-33-5p
- mmu-miR-340-5p
- mmu-miR-425-5p
- mmu-miR-541-5p
- mmu-miR-758-3p
- mmu-miR-7b-5p
- mmu-miR-9-5p
